membrane invagination
Rattus norvegicus, Gene Ontology annotations

The infolding of a membrane.

Identifier: GO:0010324
Parent terms: is a membrane organization
Child terms with annotated genes: engulfment of target by autophagosome (1); plasma membrane invagination (53)
Aspect: biological process
Evidence codes: IBA biological aspect of ancestor; IDA direct assay; IEA electronic annotation; ISO sequence orthology; ISS sequence or structural similarity

Genes annotated directly (3):
- Fnbp1l (formin binding protein 1-like): involved in, IBA; ISO
- Wasl (WASP like actin nucleation promoting factor): involved in, IDA PMID:20730103
- Fcho2 (FCH and mu domain containing endocytic adaptor 2): involved in, ISS; IEA; ISO

Genes annotated directly: involved in, ISO (4):
- Chmp2a (charged multivesicular body protein 2A)
- Hgs (hepatocyte growth factor-regulated tyrosine kinase substrate)
- Snx3 (sorting nexin 3)
- Ube2m (ubiquitin-conjugating enzyme E2M)

Further genes annotated to more specific terms (54):
- Havcr1l1 (hepatitis A virus cellular receptor 1 like 1)
- Gulp1 (GULP PTB domain containing engulfment adaptor 1)
- Clcn2 (chloride voltage-gated channel 2)
- Mfge8 (milk fat globule EGF and factor V/VIII domain containing)
- LOC134481532 (low affinity immunoglobulin gamma Fc region receptor III)
- Clec7a (C-type lectin domain containing 7A)
- Snx33 (sorting nexin 33)
- Aurkb (aurora kinase B)
- Sh3bp1 (SH3-domain binding protein 1)
- Becn1 (beclin 1)
- Fcgr1a (Fc gamma receptor 1A)
- Timd2 (T-cell immunoglobulin and mucin domain containing 2)
- Arf1 (ARF GTPase 1)
- Clcn3 (Cl-/H+ antiporter 3)
- Fcgr2b (Fc gamma receptor 2B)
- Snx18 (sorting nexin 18)
- Plk1 (polo-like kinase 1)
- Rhoa (ras homolog family member A)
- Igg-2a (gamma-2a immunoglobulin heavy chain)
- Xkr6 (XK related 6)
- Aif1 (allograft inflammatory factor 1)
- Arhgap25 (Rho GTPase activating protein 25)
- Elmo1 (engulfment and cell motility 1)
- Abca1 (ATP binding cassette subfamily A member 1)
- Adgrb1 (adhesion G protein-coupled receptor B1)
- Myh9 (myosin, heavy chain 9)
- Marco (macrophage receptor with collagenous structure)
- Igh-6 (immunoglobulin heavy chain 6)
- Havcr1 (hepatitis A virus cellular receptor 1)
- Itgam (integrin subunit alpha M)
- Xkr8 (XK related 8)
- Msr1 (macrophage scavenger receptor 1)
- Trem2 (triggering receptor expressed on myeloid cells 2)
- Sirpa (signal-regulatory protein alpha)
- Havcr1l2 (hepatitis A virus cellular receptor 1 like 2)
- Alkbh4 (alkB homolog 4, lysine demethylase)
- Snx9 (sorting nexin 9)
- Vamp7 (vesicle-associated membrane protein 7)
- Gsn (gelsolin)
- Spire2 (spire-type actin nucleation factor 2)
- Megf10 (multiple EGF-like domains 10)
- Fcgr2a (Fc gamma receptor 2A)
- Spire1 (spire-type actin nucleation factor 1)
- Xkr7 (XK related 7)
- Thbs1 (thrombospondin 1)
- Cdc42 (cell division cycle 42)
- Arhgap12 (Rho GTPase activating protein 12)
- Itgb2 (integrin subunit beta 2)
- Smurf1 (SMAD specific E3 ubiquitin protein ligase 1)
- Treml4 (triggering receptor expressed on myeloid cells-like 4)
- Fcer1g (Fc epsilon receptor Ig)
- Xkr4 (XK related 4)
- Rac1 (Rac family small GTPase 1)
- Bin2 (bridging integrator 2)
